BIOCARTA_MET_PATHWAY
Homo sapiens, MSigDB C2, Enrichment Map gene sets

Genes (27):
MAP2K1, MAP2K2, PTK2B, FOS, ACTA1, PTEN, JUN, MAP4K1, CRK, STAT3, HRAS, ITGB1, CRKL, DOCK1, PIK3CA, MAPK1, MAPK8, RAP1A, PAK1, HGF, RAPGEF1, PIK3R1, GRB2, SOS1, PTPN11,
MAPK3, RAF1
